Organism: Homo sapiens
Source: miEAA, NPInter mature

microRNAs (59):
hsa-miR-411-3p hsa-miR-520g-3p hsa-miR-370-3p hsa-miR-30a-3p hsa-miR-379-3p hsa-miR-585-3p hsa-miR-1827 hsa-miR-543 hsa-miR-17-3p hsa-miR-1226-3p hsa-miR-149-3p hsa-miR-30b-3p hsa-miR-30c-1-3p hsa-miR-30d-3p hsa-miR-297 hsa-miR-449c-3p hsa-miR-186-3p hsa-miR-106a-3p hsa-miR-892a hsa-miR-1206 hsa-miR-1271-5p hsa-miR-1539 hsa-miR-96-3p hsa-miR-592 hsa-miR-34b-3p
hsa-miR-760 hsa-miR-199b-3p hsa-miR-30e-3p hsa-miR-4289 hsa-miR-1914-3p hsa-miR-4252 hsa-miR-4262 hsa-miR-3129-5p hsa-miR-181c-3p hsa-miR-224-3p hsa-miR-548x-3p hsa-miR-542-3p hsa-miR-758-3p hsa-miR-181a-3p hsa-miR-181b-5p hsa-miR-150-3p hsa-miR-4310 hsa-miR-590-3p hsa-miR-182-3p hsa-miR-29b-2-5p hsa-miR-21-3p hsa-miR-29b-1-5p hsa-miR-181d-5p hsa-miR-545-3p hsa-miR-20b-3p
hsa-miR-199a-3p hsa-miR-4260 hsa-miR-10b-3p hsa-miR-520h hsa-miR-579-3p hsa-miR-20a-3p hsa-miR-548o-3p hsa-miR-361-3p hsa-miR-338-3p

microRNA set: GALNT2
